Kallmann Syndrome 1
Homo sapiens, DisGeNET, curated associations

UMLS: C1563719
Class: Disease or Syndrome

Associated genes (6):
- ANOS1 (anosmin 1): score 0.72; CTD, GENOMICS_ENGLAND, UNIPROT; 17 papers
- FGFR1 (fibroblast growth factor receptor 1): score 0.31; CTD; 0 papers
- FGF8 (fibroblast growth factor 8): score 0.30; CTD; 0 papers
- CHD7 (chromodomain helicase DNA binding protein 7): score 0.30; CTD; 0 papers
- PROK2 (prokineticin 2): score 0.30; CTD; 0 papers
- PROKR2 (prokineticin receptor 2): score 0.30; CTD; 0 papers
